Zwilch
Mus musculus, miEAA, NPInter mature

microRNAs (12):
- mmu-miR-129-2-3p
- mmu-miR-135a-5p
- mmu-miR-135b-5p
- mmu-miR-155-5p
- mmu-miR-20a-5p
- mmu-miR-291a-3p
- mmu-miR-294-3p
- mmu-miR-295-3p
- mmu-miR-302b-3p
- mmu-miR-302c-3p
- mmu-miR-302d-3p
- mmu-miR-495-3p
